# Severe generalized junctional epidermolysis bullosa

Organism: Homo sapiens
Source: Orphanet rare diseases and associated genes

A severe form of junctional epidermolysis bullosa (JEB) characterized by blisters and extensive erosions, localized to the skin and mucous membranes.

Associated genes (3):
- LAMA3 (laminin subunit alpha 3): disease-causing germline mutation(s), PMID:20301304
- LAMB3 (laminin subunit beta 3): disease-causing germline mutation(s), PMID:20301304
- LAMC2 (laminin subunit gamma 2): disease-causing germline mutation(s), PMID:20301304

Identifier: ORPHA:79404
Parent terms: is a Junctional epidermolysis bullosa; is a Rare genetic disorder with corneal involvement as a major feature; is a Rare disorder with corneal involvement as a major feature; is a Rare disease with odontological manifestation
